# negative regulation of natural killer cell degranulation

Organism: Homo sapiens
Source: Gene Ontology annotations
Aspect: biological process
Evidence codes: IDA direct assay

Any process that stops, prevents, or reduces the rate of natural killer cell degranulation.

Genes annotated directly (1):
- HLA-F (major histocompatibility complex, class I, F): involved in, IDA PMID:24018270

Identifier: GO:0043322
Synonyms: down regulation of natural killer cell degranulation; down-regulation of natural killer cell degranulation; downregulation of natural killer cell degranulation; negative regulation of natural killer cell granule exocytosis; negative regulation of NK cell degranulation; negative regulation of NK cell granule exocytosis
Parent terms: is a negative regulation of leukocyte degranulation; is a regulation of natural killer cell degranulation; is a negative regulation of natural killer cell mediated cytotoxicity
Regulates: negatively regulates natural killer cell degranulation
